microRNA set: kynureninase activity (GO:0030429)
Species: Mus musculus
Database: miEAA, GO Annotations indirect mature

microRNAs (2):
- mmu-miR-194-5p
- mmu-miR-741-3p
